# hepatorenal syndrome

Organism: Rattus norvegicus
Source: Rat Genome Database disease ontology annotations
Evidence codes: IEP expression pattern; ISO sequence orthology

An acute kidney failure that is characterized by severe renal vasoconstriction.

Genes annotated directly (5):
- Edn1 (endothelin 1): ISO from CTD PMID:7967349
- Hmox1 (heme oxygenase 1): ISO from CTD PMID:21253390
- Tnf (tumor necrosis factor): IEP PMID:18093430
- Sod1 (superoxide dismutase 1): ISO PMID:15531919
- Tlr4 (toll-like receptor 4): IEP PMID:18093430

Identifier: DOID:11823
Parent terms: is a syndrome; is a acute kidney failure; is a liver disease
